# eye (part 5 of 6)

Organism: Danio rerio
Source: ZFIN single-gene phenotypes, by affected structure or process
Aspect: zebrafish anatomy
Further genes annotated only to more specific terms: 589

Cavitated compound organ that consists of the neural retina, lens, cornea and iris and is the sensory apparatus of the visual system.

Genes whose perturbation gives this phenotype, continued:
- rpe65a: (amount) TU + CRISPR1-rpe65a + CRISPR2-rpe65a ZDB-PUB-231120-13; (size) TU + CRISPR1-rpe65a + CRISPR2-rpe65a ZDB-PUB-231120-13; (morphology) TU + CRISPR1-rpe65a + CRISPR2-rpe65a ZDB-PUB-231120-13
- rpgra: (decreased size) WT + MO2-rpgra ZDB-PUB-100309-16
- rpgrb: (decreased size) AB + MO2-rpgrb ZDB-PUB-091215-31
- rpgrip1: (reactive oxygen species increased amount) rpgrip1<fh314/fh314> ZDB-PUB-210703-36; (decreased amount) rpgrip1<fh314/fh314> ZDB-PUB-210703-36; (catalase activity decreased occurrence) rpgrip1<fh314/fh314> ZDB-PUB-210703-36; 11 more
- rpl10a: (decreased size) AB + MO1-rpl10a ZDB-PUB-191204-19; (decreased pigmentation) AB + MO1-rpl10a ZDB-PUB-191204-19; (decreased size) rpl10a<myz1/myz1> (AB) ZDB-PUB-191204-19; 2 more
- rpl11: (increased amount) rpl11<hi3820bTg/hi3820bTg> ZDB-PUB-171212-7; (decreased size) rpl11<hi3820bTg> ZDB-PUB-060503-2; (decreased size) rpl11<hi3820bTg/hi3820bTg> ZDB-PUB-040708-1; 4 more
- rpl12: (decreased size) rpl12<hi3076Tg> ZDB-PUB-060503-2; (decreased size) rpl12<hi3076Tg/hi3076Tg> ZDB-PUB-040708-1
- rpl13: (decreased size) rpl13<hi1016Tg/hi1016Tg> ZDB-PUB-040708-1
- rpl14: (decreased size) rpl14<hi823Tg> ZDB-PUB-060503-2; (decreased size) rpl14<hi823Tg/hi823Tg> ZDB-PUB-040708-1
- rpl19: (decreased size) rpl19<hi1987Tg/hi1987Tg> ZDB-PUB-040708-1
- rpl23a: (decreased size) rpl23a<hi2582Tg/hi2582Tg>; jh1Tg; jh2Tg ZDB-PUB-130702-2
- rpl24 (ribosomal protein L24): (decreased size) rpl24<hi1284Tg> ZDB-PUB-060503-2; (decreased size) rpl24<hi1284Tg/hi1284Tg> ZDB-PUB-040708-1
- rpl28: (decreased size) rpl28<hi3893Tg> ZDB-PUB-060503-2; (decreased size) rpl28<hi3893Tg/hi3893Tg> ZDB-PUB-040708-1
- rpl3: (decreased size) rpl3<hi2437Tg/hi2437Tg> ZDB-PUB-040708-1
- rpl35: (decreased size) rpl35<hi258Tg/hi258Tg> ZDB-PUB-040708-1; (decreased size) AB + MO1-rpl35 ZDB-PUB-140317-34
- rpl35a: (decreased size) AB + MO1-rpl35a ZDB-PUB-140317-34
- rpl36: (decreased size) rpl36<hi1807Tg/hi1807Tg> ZDB-PUB-040708-1
- rpl36a: (decreased size) rpl36a<hi10Tg/hi10Tg> ZDB-PUB-040708-1
- rpl6: (decreased size) rpl6<hi3655bTg/hi3655bTg>; jh1Tg; jh2Tg ZDB-PUB-130702-2; (decreased size) rpl6<hi3655bTg/hi3655bTg> ZDB-PUB-040708-1; (decreased size) rpl6<hi3655bTg> ZDB-PUB-060503-2
- rpl7: (decreased size) rpl7<hi1061Tg/hi1061Tg> ZDB-PUB-040708-1
- rpl7l1: (decreased size) rpl7l1<hi1793Tg> ZDB-PUB-060503-2; (decreased size) rpl7l1<hi1793Tg/hi1793Tg> ZDB-PUB-040708-1
- rpl9: (decreased size) rpl9<hi1422Tg/hi1422Tg> ZDB-PUB-040708-1; (decreased size) rpl9<hi1422Tg> ZDB-PUB-060503-2
- rplp1: (decreased size) rplp1<hi3653bTg> ZDB-PUB-060503-2; (decreased size) rplp1<hi3988Tg> ZDB-PUB-060503-2; (decreased size) rplp1<hi1444Tg/hi1444Tg> ZDB-PUB-040708-1; 1 more
- rpn2: (decreased size) rpn2<hi3583Tg/hi3583Tg> ZDB-PUB-040708-1
- rprd1b: (decreased width) rprd1b<hi3400Tg/hi3400Tg> ZDB-PUB-040708-1; (decreased size) rprd1b<hi3400Tg> ZDB-PUB-060503-2
- rps11: (decreased size) rps11<hi2799Tg/hi2799Tg> ZDB-PUB-040708-1; (decreased size) rps11<hi2799Tg> ZDB-PUB-060503-2
- rps12: (decreased size) rps12<hi1227Tg/hi1227Tg> ZDB-PUB-040708-1
- rps14: (immature) AB + MO1-rps14 ZDB-PUB-120705-9
- rps15: (decreased size) rps15<hi2430Tg/hi2430Tg> ZDB-PUB-040708-1; (color) AB + MO1-rps15 ZDB-PUB-061229-22
- rps15a: (decreased size) rps15a<hi2649Tg/hi2649Tg> ZDB-PUB-040708-1
- rps18: (decreased size) rps18<hi1026Tg/hi1026Tg> ZDB-PUB-040708-1
- rps19: (immature) AB + MO1-rps19 ZDB-PUB-120705-9; (decreased size) WT + MO1-rps19 ZDB-PUB-110119-17; (decreased size) WT + MO2-rps19 ZDB-PUB-080610-9; 4 more
- rps20: (decreased size) rps20<la029651Tg/la029651Tg> ZDB-PUB-180607-7
- rps29: (decreased size) rps29<hi2903Tg/hi2903Tg> ZDB-PUB-040708-1
- rps3: (decreased size) AB + MO1-rps3 ZDB-PUB-140317-34
- rps3a: (decreased size) rps3a<hi1290Tg/hi1290Tg> ZDB-PUB-040708-1; (decreased size) rps3a<hi1290Tg/hi1290Tg> ZDB-PUB-140531-7; (decreased size) rps3a<hi1290Tg> ZDB-PUB-060503-2
- rps5: (decreased size) rps5<hi1364aTg> ZDB-PUB-060503-2; (decreased size) rps5<hi577bTg/hi577bTg> ZDB-PUB-040708-1; (decreased size) rps5<hi577bTg> ZDB-PUB-060503-2
- rps7: (decreased size) rps7<hi1034bTg/hi1034bTg> ZDB-PUB-040708-1; (decreased size) WT + MO1-rps7 ZDB-PUB-110520-25; (decreased size) rps7<hi1034bTg/hi1034bTg> ZDB-PUB-140531-7
- rps8a: (decreased size) rps8a<hi1974Tg/hi1974Tg> ZDB-PUB-040708-1
- rps9: (decreased size) rps9<la491/la491> (AB) ZDB-PUB-191022-3; (decreased size) rps9<la490/la490> (AB) ZDB-PUB-191022-3
- rpsa (ribosomal protein SA): (decreased size) rpsa<hi1479Tg> ZDB-PUB-060503-2; (decreased size) rpsa<hi1479Tg/hi1479Tg> ZDB-PUB-040708-1
- rptor (regulatory associated protein of MTOR, complex 1): (decreased width) rptor<au93/au93> (AB) ZDB-PUB-240322-2
- rrm1: (decreased size) rrm1<hi318Tg/hi318Tg> ZDB-PUB-040708-1; (decreased size) rrm1<hi318Tg> ZDB-PUB-060503-2; (decreased size) rrm1<hi2729aTg> ZDB-PUB-060503-2
- rrm2: (decreased size) rrm2<hi1706Tg> ZDB-PUB-060503-2
- rrp1: (decreased size) rrp1<hi2689Tg/hi2689Tg> ZDB-PUB-040708-1; (decreased size) rrp1<hi2705aTg> ZDB-PUB-060503-2; (decreased size) rrp1<hi2689Tg> ZDB-PUB-060503-2
- rrp7a: (decreased diameter) rrp7a<sa11429/sa11429> (AB/TL) ZDB-PUB-201120-149; (decreased diameter) AB/TL + MO1-rrp7a ZDB-PUB-201120-149; (decreased diameter) AB/TL + MO2-rrp7a ZDB-PUB-201120-149
- rspo3: (decreased size) WT + MO2-rspo3 ZDB-PUB-140612-1; (decreased size) WT + MO1-rspo3 ZDB-PUB-140612-1
- rtn4a: (decreased size) WT + MO11-rtn4a + MO14-rtn4a + MO9-rtn4a ZDB-PUB-140513-98
- rtn4b: (decreased size) WT + MO2-rtn4b ZDB-PUB-140513-98; (decreased size) t10Tg + MO2-rtn4b ZDB-PUB-140513-98
- rtn4ip1: (decreased size) AB + MO1-rtn4ip1 ZDB-PUB-151125-14
- ruvbl2: (decreased size) ruvbl2<hi2394Tg/hi2394Tg> ZDB-PUB-040708-1; (decreased size) ruvbl2<hi2394Tg> ZDB-PUB-060503-2
- rxylt1: (decreased width) WT + MO1-rxylt1 + MO4-tp53 ZDB-PUB-160501-5; (decreased width) WT + MO1-rxylt1 ZDB-PUB-160501-5
- rys: (decreased size) rys<s108> ZDB-PUB-060503-2
- sacs: (decreased area) sacs<irc1/irc1> ZDB-PUB-210828-33; (decreased size) sacs<irc1/irc1> ZDB-PUB-250109-210; (apoptotic process increased occurrence) sacs<irc1/irc1> ZDB-PUB-210828-33; 1 more
- sah: (morphology) sah<tq251e/tq251e> ZDB-PUB-970210-32; (decreased size) sah<tq251e/tq251e> ZDB-PUB-970210-16
- sall4: (edematous) sall4<nkz1/nkz1> ZDB-PUB-180809-8
- samhd1a: (decreased distance eye) samhd1<umc103/umc103> (AB) ZDB-PUB-230324-37
- sars1: (decreased size) sars1<hi3817Tg/hi3817Tg> ZDB-PUB-040708-1; (decreased size) sars1<hi3817Tg> ZDB-PUB-060503-2
- sart1: (apoptotic process increased process quality) sart1<zf633/zf633> (TL) ZDB-PUB-201028-1; (vasculature decreased amount) sart1<zf633/zf633> (TL) ZDB-PUB-201028-1; (astrocyte decreased amount) sart1<zf633/zf633> (TL) ZDB-PUB-201028-1; 3 more
- sart3: (decreased size) sart3<cz3/cz3> (AB) ZDB-PUB-070413-2
- sbl: (decreased size) sbl<to4/to4> ZDB-PUB-970210-16; (quality) sbl<to4/to4> ZDB-PUB-060503-2; (decreased size) sbl<to4/to4> ZDB-PUB-970210-32
- sbno1: (ventral side decreased pigmentation) WT + MO1-sbno1 ZDB-PUB-111011-8
- sbno2a: (ventral side decreased pigmentation) WT + MO1-sbno2a ZDB-PUB-111011-8
- scfd1 (sec1 family domain containing 1): (decreased size) scfd1<vcc43/vcc43> ZDB-PUB-231028-53; (decreased size) scfd1<vcc44/vcc44> ZDB-PUB-231028-53; (decreased size) WT + MO1-scfd1 ZDB-PUB-231028-53
- scgn: (decreased size) scgn<zf3193/zf3193> ZDB-PUB-230102-7; (decreased distance eye) scgn<zf3193/zf3193> ZDB-PUB-230102-7; (decreased size) scgn<zf3193/+> ZDB-PUB-230102-7
- scinla (scinderin like a): (decreased pigmentation) WT + MO1-scinla ZDB-PUB-030319-11; (decreased size) WT + MO1-scinla ZDB-PUB-030319-11
- scn12aa: (apoptotic) WT + MO1-scn12aa ZDB-PUB-100330-29
- scn1lab: (movement quality) scn1lab<s552/s552> ZDB-PUB-100525-7
- scn5lab: (apoptotic) WT + MO1-scn5lab ZDB-PUB-100330-29
- sdad1: (decreased size) sdad1<hi297Tg/hi297Tg> ZDB-PUB-040708-1; (decreased size) sdad1<hi297Tg> ZDB-PUB-060503-2
- sec13: (decreased size) WT + MO2-sec13 ZDB-PUB-080826-30; (decreased size) WT + MO1-sec13 ZDB-PUB-080826-30; (decreased size) WT + MO1-sec13 ZDB-PUB-140513-356; 4 more
- sec61a1a: (decreased size) sec61a1a<hi2839bTg> ZDB-PUB-060503-2; (decreased size) sec61a1a<hi1058Tg/hi1058Tg> ZDB-PUB-060616-39; (decreased size) sec61a1a<hi1058Tg/hi1058Tg> ZDB-PUB-040708-1; 1 more
- selenoh: (decreased size) selenoh<hi2737Tg/hi2737Tg>; gz15Tg ZDB-PUB-160903-3; (decreased size) selenoh<hi2737Tg> ZDB-PUB-060503-2; (decreased size) selenoh<hi2737Tg/hi2737Tg> ZDB-PUB-040708-1; 1 more
- sema3e: (decreased size) WT + MO3-sema3e ZDB-PUB-190830-17
- sema6a: (decreased size) zf460Tg + MO1-sema6a ZDB-PUB-170426-4
- ser: (decreased size) ser<tk18/tk18> ZDB-PUB-970210-16; (decreased size) ser<tk18/tk18> ZDB-PUB-060503-2; (decreased size) ser<tk18/tk18> ZDB-PUB-970210-29
- serpine3: (shape) serpine3<cbg18/cbg18> (AB) ZDB-PUB-220622-66; (shape) serpine3<cbg17/cbg17> (AB) ZDB-PUB-220622-66
- setb: (determination of left/right symmetry decreased process quality) WT + CRISPR1-setb ZDB-PUB-210708-2; (deformed) WT + MO2-setb ZDB-PUB-161025-42; (determination of left/right symmetry decreased process quality) ia10Tg + CRISPR1-setb ZDB-PUB-210708-2; 5 more
- setd5: (decreased size) WT + MO2-setd5 ZDB-PUB-190914-1; (decreased area) setd5<zf3885/+> ZDB-PUB-230109-11
- sf1 (splicing factor 1): (decreased size) sf1<hi3282Tg/hi3282Tg> ZDB-PUB-040708-1; (decreased size) sf1<hi3282Tg> ZDB-PUB-060503-2
- sf3b1: (decreased size) sf3b1<hi3394aTg/hi3394aTg> ZDB-PUB-040708-1; (decreased size) sf3b1<hi3394aTg> ZDB-PUB-060503-2
- sf3b4: (decreased size) sf3b4<hi1159Tg/hi1159Tg> ZDB-PUB-040708-1; (decreased size) sf3b4<hi1159Tg/hi1159Tg> ZDB-PUB-230602-36; (decreased size) sf3b4<hi1159Tg> ZDB-PUB-060503-2; 1 more
- sf3b5: (decreased size) sf3b5<hi2271Tg/hi2271Tg> ZDB-PUB-040708-1; (decreased size) sf3b5<hi2271Tg> ZDB-PUB-060503-2
- sff: (decreased size) sff<cm25> ZDB-PUB-060503-2
- sfpq: (decreased size) sfpq<tr241/tr241> ZDB-PUB-060503-2; (axon decreased amount) sfpq<tr241/tr241> ZDB-PUB-070330-42; (decreased size) sfpq<m427/m427> (AB) ZDB-PUB-060503-2; 1 more
- sfxn1: (decreased amount) sfxn1<hzu201/hzu201> (AB) ZDB-PUB-210202-26
- sgo1: (decreased size) sgo1<hu13334/hu13334> (TL) ZDB-PUB-220312-4
- shank2b: (decreased distance eye) shank2b<zf3937/zf3937> (TU) ZDB-PUB-230212-31
- shank3a: (decreased size) WT + MO1-shank3a ZDB-PUB-100420-23
- shank3b: (Melanin decreased amount) shank3b<fdu201/fdu201> (TU) ZDB-PUB-180406-5; (decreased size) WT + MO2-shank3b ZDB-PUB-100420-23
- shha: (decreased size) shha<tbx392/tbx392> ZDB-PUB-060503-2; (decreased amount) AB + MO1-shha ZDB-PUB-170512-2; (decreased size) shha<tbq70> ZDB-PUB-060503-2; 1 more
- shoc2: (edematous) shoc2<uky101/uky101> ZDB-PUB-181018-7; (edematous) shoc2<uky102/uky102> ZDB-PUB-181018-7; (decreased area) shoc2<uky101/uky101> ZDB-PUB-181018-7; 1 more
- shroom4: (decreased ratio head) AB/TL + MO1-shroom4 ZDB-PUB-221116-7
- si:ch211-114c12.2: (decreased size) si:ch211-114c12.2<hi37Tg/hi37Tg> ZDB-PUB-040708-1; (decreased size) si:ch211-114c12.2<hi2911bTg> ZDB-PUB-060503-2; (increased distance eye) si:ch211-114c12.2<hi37Tg/hi37Tg> ZDB-PUB-991102-1; 1 more
- si:ch211-185a18.2 (si:ch211-185a18.2): (decreased distance eye) si:ch211-185a18.2<i264/+>; si:ch211-185a18.2<i265>; si:ch211-185a18.2<i262/+> ZDB-PUB-111114-3
- si:dkey-92j12.5: (decreased size) AB + CRISPR1-si:dkey-92j12.5 + CRISPR2-si:dkey-92j12.5 + CRISPR3-si:dkey-92j12.5 + CRISPR4-si:dkey-92j12.5 ZDB-PUB-221127-4
- sid: (quality) sid<m604> (AB) ZDB-PUB-060503-2; (decreased diameter) sid<m604/m604> (AB) ZDB-PUB-970210-22
- sil1 (SIL1 nucleotide exchange factor): (decreased diameter) AB + MO1-sil1 ZDB-PUB-161030-8; (decreased diameter) AB + MO2-sil1 ZDB-PUB-161030-8; (decreased size) AB + MO2-sil1 ZDB-PUB-161030-8; 1 more
- sim1a: (decreased size) TU + MO1-sim1a ZDB-PUB-141230-12; (decreased size) WT + MO1-sim1a ZDB-PUB-060517-26; (decreased size) WT + MO1-sim1a ZDB-PUB-080324-2
- sipa1l3: (perforate) WT + MO2-sipa1l3 ZDB-PUB-150802-5; (perforate) WT + MO1-sipa1l3 ZDB-PUB-150802-5; (decreased size) WT + MO2-sipa1l3 ZDB-PUB-150802-5
- six6a: (decreased size) WT + MO1-six6a ZDB-PUB-140531-5
- six6b (SIX homeobox 6b): (decreased size) WT + MO2-six6b + MO4-tp53 ZDB-PUB-131119-56; (decreased size) WT + MO2-six6b ZDB-PUB-131119-56; (decreased size) WT + MO2-six6b ZDB-PUB-170112-6; 3 more
- six7: (increased amount) six7<ja51/ja51> (EKW) ZDB-PUB-190216-4; (decreased amount) six7<ja51/ja51> (EKW) ZDB-PUB-190216-4
- skm: (quality) skm<m88> (AB) ZDB-PUB-060503-2
- skp1: (decreased size) skp1<hi3970Tg/hi3970Tg> ZDB-PUB-040708-1; (decreased size) skp1<hi3970Tg> ZDB-PUB-060503-2; (necrotic) skp1<hi3970Tg/hi3970Tg> ZDB-PUB-040708-1
- slbp: (decreased size) slbp<ty77e/ty77e> ZDB-PUB-060503-2; (neuron decreased amount) slbp<ty77e/ty77e> ZDB-PUB-190130-16; (increased amount) slbp<ty77e/ty77e> ZDB-PUB-190130-16; 9 more
- slc10a7: (decreased size) WT + MO1-slc10a7 ZDB-PUB-180609-12
- slc12a2: (quality) slc12a2<to27d/to27d> ZDB-PUB-060503-2
- slc16a2: (hypoplastic) WT + MO3-slc16a2 ZDB-PUB-140513-223; (hypoplastic) WT + MO4-slc16a2 ZDB-PUB-140513-223; (decreased size) biu2Tg + MO1-slc16a2 ZDB-PUB-121205-22; 1 more
- slc17a7a: (decreased size) WT + MO1-slc17a7a ZDB-PUB-080309-24
- slc20a1a (solute carrier family 20 member 1a): (decreased size) AB/TL + MO1-slc20a1a ZDB-PUB-200828-26
- slc24a5 (solute carrier family 24 member 5): (unpigmented) WT + CRISPR16-slc24a5 + CRISPR17-slc24a5 + CRISPR18-slc24a5 + CRISPR19-slc24a5 ZDB-PUB-210109-25
- slc25a1a: (decreased size) WT + MO1-slc25a1a ZDB-PUB-121105-10
- slc25a24l: (decreased size) slc25a24l<hi4063bTg> ZDB-PUB-060503-2; (decreased size) slc25a24l<hi4063bTg/hi4063bTg> ZDB-PUB-040708-1
- slc25a46: (decreased size) rk22Tg + CRISPR1-slc25a46 + CRISPR2-slc25a46 + CRISPR3-slc25a46 + CRISPR4-slc25a46 + CRISPR5-slc25a46 ZDB-PUB-200403-173
- slc25a5: (decreased size) slc25a5<hi526aTg/hi526aTg> ZDB-PUB-040708-1; (decreased size) slc25a5<hi526aTg> ZDB-PUB-060503-2
- slc2a1a: (decreased size) zf565Tg + MO3-slc2a1a ZDB-PUB-141112-7
- slc2a1b: (decreased size) zf565Tg + MO2-slc2a1b ZDB-PUB-141112-7
- slc2a2: (immature) AB/TL + MO3-slc2a2 ZDB-PUB-141009-5; (immature) AB/TL + MO1-slc2a2 ZDB-PUB-141009-5
- slc38a9 (solute carrier family 38 member 9): (decreased size) slc38a9<ouc101/ouc101> ZDB-PUB-220424-16
- slc39a10: (morphology) WT + MO1-slc39a10 + MO4-tp53 ZDB-PUB-160610-8; (malformed) WT + MO1-slc39a10 + MO4-tp53 ZDB-PUB-160610-8; (morphology) WT + MO2-slc39a10 ZDB-PUB-160610-8
- slc39a7: (decreased size) WT + MO1-slc39a7 ZDB-PUB-120823-9
- slc40a1: (decreased pigmentation) sd2Tg; y1Tg + MO1-slc40a1 ZDB-PUB-050818-2
- slc45a2: (quality) slc45a2<tm83a> ZDB-PUB-060503-2; (quality) slc45a2<tr282> ZDB-PUB-060503-2; (quality) slc45a2<b4> (AB) ZDB-PUB-060503-2; 5 more
- slc4a4a: (decreased size) WT + MO1-slc4a4a ZDB-PUB-090727-12
- slc7a14a: (decreased size) WT + MO1-slc7a14a ZDB-PUB-140513-270; (decreased size) WT + MO1-slc7a14a ZDB-PUB-200111-7
- slc7a7: (lacks all parts of type macrophage) WT + MO1-slc7a7 ZDB-PUB-150512-6
- slf1: (decreased pigmentation) TU + MO1-slf1 ZDB-PUB-230827-51
- slincr: (increased amount) WT + MO1-slincr ZDB-PUB-170408-7
- sll: (decreased size) sll<tu43/tu43> ZDB-PUB-970210-16
- smad6b: (morphology) AB/TU + CRISPR3-smad6b + CRISPR4-smad6b ZDB-PUB-210625-3
- smad7: (decreased size) AB + MO1-smad7 ZDB-PUB-111129-35
- smad9: (decreased size) zf531Tg + MO1-smad9 ZDB-PUB-180531-12
- smarca4a: (decreased size) smarca4a<a50/a50> (AB) ZDB-PUB-000505-15; (quality) smarca4a<a8/a8> (AB) ZDB-PUB-060503-2; (quality) smarca4a<a50> (AB) ZDB-PUB-060503-2; 2 more
- smarca5: (decreased size) smarca5<hi550Tg/hi550Tg> ZDB-PUB-040708-1; (decreased size) smarca5<hi550Tg> ZDB-PUB-060503-2
- smarcal1: (decreased size) AB + MO1-smarcal1 ZDB-PUB-100105-21
- smarcd1: (decreased size) WT + MO3-smarcd1 ZDB-PUB-151109-1
- smarce1: (decreased size) smarce1<una2/una2> ZDB-PUB-181020-23; (iridophore decreased amount) WT + MO1-smarce1 ZDB-PUB-230310-42; (decreased size) WT + MO1-smarce1 ZDB-PUB-230310-42; 3 more
- smc1al: (decreased size) smc1al<hi1113aTg> ZDB-PUB-141108-5
- smc2: (decreased size) smc2<zf3797/zf3797> (AB) ZDB-PUB-210929-8
- smc3: (necrotic) AB + MO2-smc3 ZDB-PUB-061108-9; (decreased size) WT + MO1-smc3 ZDB-PUB-141108-5; (necrotic) AB + MO1-smc3 ZDB-PUB-061108-9
- smc4: (decreased size) smc4<hi1143Tg> ZDB-PUB-060503-2; (decreased size) smc4<hi1143Tg/hi1143Tg> ZDB-PUB-040708-1
- smchd1: (decreased size) zf195Tg + CRISPR1-smchd1 (AB) ZDB-PUB-170110-3; (decreased size) zf195Tg + MO1-smchd1 (AB) ZDB-PUB-170110-3; (decreased size) zf195Tg + MO2-smchd1 (AB) ZDB-PUB-170110-3
- smo: (fused with eye) smo<hi229Tg/hi229Tg> ZDB-PUB-020521-9; (decreased distance eye) smo<hi229Tg/hi229Tg> ZDB-PUB-040708-1; (quality) smo<hi1640Tg> ZDB-PUB-060503-2; 15 more
- smoc1: (decreased size) WT + MO1-smoc1 ZDB-PUB-110110-6; (decreased size) AB + MO1-smoc1 ZDB-PUB-200403-177; (decreased size) smoc1<ug104/ug104> (AB) ZDB-PUB-200403-177
- smoc2: (absent) WT + MO4-smoc2 ZDB-PUB-130416-20
- smyd1b: (decreased size) smyd1b<tm123a/tm123a> ZDB-PUB-151107-1
- snapc4: (decreased size) snapc4<m1045/m1045> (AB) ZDB-PUB-120416-6
- snf8: (decreased size) NHGRI-1 + MO1-snf8 + MO4-tp53 ZDB-PUB-240301-10
- snord118a: (decreased size) snord118a<ue501/ue501>; s843Tg ZDB-PUB-200504-2; (decreased size) snord118a<ue501/ue501>; ue503Tg ZDB-PUB-200504-2; (increased amount) snord118a<ue501/ue501>; ue503Tg ZDB-PUB-200504-2
- snord26: (malformed) WT + MO1-snord26 ZDB-PUB-110920-7
- snrnp25: (decreased size) snrnp25<hg99/hg99> ZDB-PUB-180607-7
- snrnp48: (decreased size) snrnp48<hg100/hg100> ZDB-PUB-180607-7
- snrpc: (decreased size) snrpc<hi1371Tg/hi1371Tg> ZDB-PUB-110511-10; (decreased size) snrpc<hi1371Tg/hi1371Tg> ZDB-PUB-040708-1; (necrotic) snrpc<hi1371Tg/hi1371Tg> ZDB-PUB-040708-1
- snrpf: (decreased size) snrpf<hi3808Tg> ZDB-PUB-060503-2; (decreased size) snrpf<hi3808Tg/hi3808Tg> ZDB-PUB-040708-1
- snx14: (decreased width) AB/TU + MO1-snx14 ZDB-PUB-150408-10
- socs1a (suppressor of cytokine signaling 1a): (apoptotic) WT + MO3-socs1a ZDB-PUB-130118-6; (decreased size) WT + MO3-socs1a ZDB-PUB-130118-6; (decreased size) nt11Tg + MO3-socs1a ZDB-PUB-130118-6; 1 more
- socs3b: (neutrophil increased amount) socs3b<mdu24/mdu24>; i114Tg/i114Tg ZDB-PUB-230329-35; (increased amount) socs3b<mdu24/mdu24> ZDB-PUB-230329-35; (macrophage increased amount) socs3b<mdu24/mdu24>; gl22Tg/gl22Tg ZDB-PUB-230329-35
- sonb: (malformed) WT + MO1-sonb ZDB-PUB-160823-8
- sox2: (decreased size) WT + MO4-sox2 ZDB-PUB-160220-2; (decreased size) WT + MO6-sox2 ZDB-PUB-140410-26
- sox3 (SRY-box transcription factor 3): (decreased size) WT + MO1-sox3 + MO2-sox3 ZDB-PUB-080630-4
- spast: (decreased size) WT + MO4-spast ZDB-PUB-180808-5
- spg11: (decreased size) AB + MO3-spg11 ZDB-PUB-120718-41; (decreased size) WT + MO1-spg11 ZDB-PUB-100420-31
- spint1a: (decreased size) spint1a<hi2217Tg/hi2217Tg> ZDB-PUB-040708-1; (decreased distance eye) spint1a<hi2217Tg/hi2217Tg> ZDB-PUB-040708-1
- spy: (decreased size) spy<m319/m319> (AB) ZDB-PUB-970210-22; (decreased size) spy<m319> (AB) ZDB-PUB-060503-2
- srgap2: (edematous) AB + MO1-srgap2 + MO4-tp53 ZDB-PUB-171216-3
- srp68: (decreased size) srp68<hi4153Tg/hi4153Tg> ZDB-PUB-040708-1; (decreased size) srp68<hi4153Tg> ZDB-PUB-060503-2
- srrt: (decreased size) srrt<hi2765Tg> ZDB-PUB-060503-2; (decreased size) srrt<hi2249Tg> ZDB-PUB-060503-2; (decreased size) srrt<hi591Tg> ZDB-PUB-060503-2; 1 more
- srsf5a: (necrotic) WT + MO1-srsf5a ZDB-PUB-170922-3; (cell death increased occurrence) WT + MO1-srsf5a ZDB-PUB-170922-3
- ssd: (quality) ssd<s386> ZDB-PUB-060503-2
- ssrp1a: (decreased size) ssrp1a<s819/s819> ZDB-PUB-130408-7; (cell division disrupted) ssrp1a<s819/s819> ZDB-PUB-130408-7; (decreased size) s854Tg + MO2-ssrp1a ZDB-PUB-130408-7; 1 more
- st8sia3: (agenesis) WT + MO1-st8sia3 ZDB-PUB-080227-20
- stat3: (decreased size) WT + MO3-stat3 ZDB-PUB-130118-6; (apoptotic) WT + MO3-stat3 ZDB-PUB-130118-6; (decreased size) nt11Tg + MO3-stat3 ZDB-PUB-130118-6
- stil: (decreased size) stil<hi1262Tg/hi1262Tg> ZDB-PUB-040708-1; (decreased size) WT + MO4-stil ZDB-PUB-131121-7; (cell death increased occurrence) stil<da15/da15> ZDB-PUB-000309-36; 5 more
- stk3: (morphology) WT + MO1-stk3 ZDB-PUB-140516-4; (pigmentation process quality) WT + MO1-stk3 ZDB-PUB-140516-4
- stk36: (fused with eye) AB + MO1-stk36 + MO4-tp53 ZDB-PUB-090324-16
- stmp1: (decreased size) WT + MO1-stmp1 ZDB-PUB-121030-2
- stra6: (decreased size) AB/TL + MO3-stra6 ZDB-PUB-080309-28; (decreased size) AB/TL + MO2-stra6 ZDB-PUB-080309-28; (decreased size) AB/TL + MO1-stra6 ZDB-PUB-080309-28
- stra6l: (decreased amount) stra6l<muz99/muz99>; ucd1Tg/+ ZDB-PUB-200506-1; (decreased size) stra6l<muz97/muz97> ZDB-PUB-171128-15; (decreased size) stra6l<muz99/muz99>; fl1Tg/+ ZDB-PUB-200506-1; 3 more
- stx4 (syntaxin 4): (morphology) AB/TU + MO1-stx4 ZDB-PUB-221115-8; (morphology) AB/TU + MO2-stx4 ZDB-PUB-221115-8
- stxbp3: (decreased size) stxbp3<hi2285Tg> ZDB-PUB-060503-2
- styxl2: (decreased size) styxl2<y241Et/y241Et> (TL) ZDB-PUB-131204-8
- suds3: (decreased size) suds3<hi2639bTg/hi2639bTg> ZDB-PUB-040708-1; (decreased size) suds3<hi2639bTg> ZDB-PUB-060503-2
- sug: (decreased size) sug<te352/te352> ZDB-PUB-970210-16
- sumf1: (increased distance eye) sumf1<la015919Tg/la015919Tg> (TL) ZDB-PUB-220622-49; (decreased distance eye) sumf1<la015919Tg/la015919Tg> (TL) ZDB-PUB-220622-49
- supt5h: (quality) supt5h<fh20> ZDB-PUB-060503-2; (quality) supt5h<m806/m806> ZDB-PUB-060503-2
- supt6h: (decreased size) supt6h<hi1621Tg/hi1621Tg> ZDB-PUB-040708-1; (decreased size) supt6h<hi2505bTg> ZDB-PUB-060503-2; (decreased size) supt6h<hi1621Tg> ZDB-PUB-060503-2; 1 more
- supv3l1: (decreased size) supv3l1<vu497Gt/vu497Gt> ZDB-PUB-120822-37
- surf1: (decreased size) surf1<cri2/cri2> ZDB-PUB-230822-51; (decreased size) WT + MO1-surf1 ZDB-PUB-070907-25; (retinal inner nuclear layer decreased thickness) surf1<cri1/cri1> ZDB-PUB-230217-33; 1 more
- surf6: (decreased size) surf6<hi1769Tg/hi1769Tg> ZDB-PUB-040708-1; (decreased size) surf6<hi1769Tg> ZDB-PUB-060503-2
- susd4: (decreased size) TU + MO1-susd4 ZDB-PUB-100330-41
- svep1: (edematous) svep1<hu4767/hu4767> ZDB-PUB-170210-6; (edematous) svep1<ncv106/ncv106> ZDB-PUB-170210-7
- syngap1b: (increased size) syngap1b<tup1a/tup1a> (NHGRI-1) ZDB-PUB-201218-6
- synj1: (quality) synj1<a14/a14> ZDB-PUB-060503-2
- szt2: (decreased pigmentation) TU + MO1-szt2 ZDB-PUB-230827-51
- taf1: (decreased size) taf1<uu1941/uu1941> (AB) ZDB-PUB-190726-3; (decreased size) taf1<uu1931/uu1931> (AB) ZDB-PUB-190726-3
- taf1b: (decreased size) taf1b<hi2639aTg/hi2639aTg> ZDB-PUB-040708-1; (decreased size) taf1b<hi2639aTg> ZDB-PUB-060503-2
- taf2: (decreased size) taf2<hi2491Tg> ZDB-PUB-060503-2; (decreased size) taf2<hi2491Tg/hi2491Tg> ZDB-PUB-040708-1
- taf7: (decreased size) taf7<hi889Tg/hi889Tg> ZDB-PUB-040708-1; (decreased size) taf7<hi889Tg> ZDB-PUB-060503-2
- taf8: (decreased size) taf8<hi3079Tg> ZDB-PUB-060503-2; (decreased size) taf8<hi3079Tg/hi3079Tg> ZDB-PUB-040708-1; (decreased size) taf8<hi4055Tg> ZDB-PUB-060503-2
- tafazzin: (physical object quality) WT + MO1-tafazzin ZDB-PUB-060703-2
- tal1 (T-cell acute lymphocytic leukemia 1): (decreased size) tal1<t21384/t21384> (TU) ZDB-PUB-070828-1
- tapt1a: (iridophore spatial pattern) tapt1a<cmg3/cmg3> (AB) ZDB-PUB-230126-5; (melanocyte spatial pattern) tapt1a<cmg3/cmg3> (AB) ZDB-PUB-230126-5
- tapt1b (transmembrane anterior posterior transformation 1b): (iridophore spatial pattern) tapt1b<cmg6/cmg6> (AB) ZDB-PUB-230126-5; (melanocyte spatial pattern) tapt1b<cmg6/cmg6> (AB) ZDB-PUB-230126-5
- tars1 (threonyl-tRNA synthetase 1): (decreased size) tars1<y58/y58> ZDB-PUB-160130-9
- tatdn1: (decreased size) AB + MO2-tatdn1 ZDB-PUB-121206-10; (cell cycle delayed) AB + MO1-tatdn1 ZDB-PUB-121206-10; (apoptotic) AB + MO2-tatdn1 ZDB-PUB-121206-10; 8 more
- tbc1d23: (decreased size) AB + MO2-tbc1d23 ZDB-PUB-170822-8; (decreased size) AB + MO1-tbc1d23 ZDB-PUB-170822-8
- tbcd: (decreased size) WT + MO1-tbcd ZDB-PUB-161105-25
- tbx16: (mislocalised) tbx16<b104/b104> (AB) ZDB-PUB-061108-10
- tbx2a (T-box transcription factor 2a): (decreased size) WT + MO5-tbx2a ZDB-PUB-131119-6; (decreased size) WT + MO4-tbx2a ZDB-PUB-131119-6; (decreased size) WT + MO3-tbx2a ZDB-PUB-131119-6
- tbx2b: (morphology) tbx2b<c144/c144> ZDB-PUB-180310-10; (increased amount) tbx2b<ja20/ja20> ZDB-PUB-211007-4; (decreased amount) tbx2b<ja20/ja20> ZDB-PUB-211007-4
- tbx5b: (decreased size) tbx5b<ch3/ch3> (AB) ZDB-PUB-181212-15; (decreased size) AB + MO1-tbx5b ZDB-PUB-181212-15
- tcf12: (morphology) AB/TU + CRISPR2-tcf12 + CRISPR3-tcf12 ZDB-PUB-210625-3
- tcf7l1a: (decreased size) tcf7l1a<m881/m881> ZDB-PUB-190220-2; (quality) tcf7l1a<m881/m881> ZDB-PUB-060503-2; (decreased size) tcf7l1a<m881/m881> ZDB-PUB-190814-1; 11 more
- tcf7l2: (decreased size) WT + MO7-tcf7l2 ZDB-PUB-191213-10
- tcn2: (decreased diameter) tcn2<zf3057/zf3057> (AB/TU) ZDB-PUB-210705-6
- tcp1: (necrotic) tcp1<hi491Tg/hi491Tg> ZDB-PUB-040708-1; (decreased size) tcp1<hi1907Tg> ZDB-PUB-060503-2; (decreased size) tcp1<hi3564Tg> ZDB-PUB-060503-2; 3 more
- tdgf1: (fused with eye) tdgf1<m134/m134>; kca66Tg ZDB-PUB-150226-8; (fused with eye) tdgf1<m134/m134> (AB) ZDB-PUB-970210-22; (fused with eye) WT + CRISPR2-tdgf1 ZDB-PUB-180913-27; 15 more
- tdo: (decreased size) tdo<tm267e> ZDB-PUB-060503-2; (decreased size) tdo<th208> ZDB-PUB-060503-2; (decreased size) tdo<tv60a> ZDB-PUB-060503-2; 17 more
- tdp2b: (decreased size) WT + MO1-tdp2b + MO2-tdp2b ZDB-PUB-071129-9
- tead1b: (decreased pigmentation) TU + MO1-tead1b ZDB-PUB-230827-51
- terf2: (decreased size) terfa<hi3678Tg> ZDB-PUB-060503-2; (decreased size) terfa<hi1182Tg> ZDB-PUB-060503-2; (decreased size) WT + MO1-terfa ZDB-PUB-080826-21; 4 more
- tet3: (decreased size) AB/TU + MO2-tet3 ZDB-PUB-160302-11
- tew: (decreased size) tew<m303/m303> (AB) ZDB-PUB-970210-22; (decreased size) tew<m303> (AB) ZDB-PUB-060503-2
- tfap2a: (cartilage tissue mislocalised) tfap2a<ts213/ts213> (AB) ZDB-PUB-231209-3; (decreased size) tfap2a<m780/m780> (AB) ZDB-PUB-970210-31; (decreased size) tfap2a<m610/m610> (AB) ZDB-PUB-970210-31; 3 more
- tfec: (decreased amount) tfec<ba6/ba6> ZDB-PUB-181005-7; (iridophore absent) tfec<vc60/vc60> ZDB-PUB-210114-18; (decreased pigmentation) tfec<ug103/ug103> ZDB-PUB-160713-4; 2 more
- tfip11: (decreased size) tfip11<sa3219/sa3219> (TL) ZDB-PUB-120207-1
- thc: (decreased size) thc<m681> (AB) ZDB-PUB-060503-2
- thi: (quality) thi<m214> (AB) ZDB-PUB-060503-2; (decreased size) thi<m214/m214> (AB) ZDB-PUB-970210-31
- thnsl2 (threonine synthase-like 2): (decreased size) WT + MO1-thnsl2 ZDB-PUB-151109-1
- thoc2: (decreased size) thoc2<hi3237Tg> ZDB-PUB-060503-2; (decreased size) thoc2<hi3237Tg/hi3237Tg> ZDB-PUB-040708-1
- thraa: (position) WT + CRISPR1-thraa ZDB-PUB-190402-10; (morphology) WT + CRISPR1-thraa ZDB-PUB-190402-10
- thrb: (increased amount) thrb<ja27/ja27> ZDB-PUB-211007-4; (decreased pigmentation) AB + MO4-thrb ZDB-PUB-160124-1; (position) WT + CRISPR1-thrb ZDB-PUB-190402-10; 1 more
- ticrr: (decreased size) ticrr<hi1573Tg> ZDB-PUB-060503-2; (decreased size) ticrr<hi3202aTg> ZDB-PUB-060503-2; (decreased size) ticrr<hi1573Tg/hi1573Tg> ZDB-PUB-040708-1; 1 more
- timm23a: (decreased size) timm23a<hi887Tg/hi887Tg> ZDB-PUB-040708-1; (decreased size) timm23a<hi3198Tg> ZDB-PUB-060503-2; (decreased size) timm23a<hi887Tg> ZDB-PUB-060503-2
- tlcd3ba: (increased distance eye) tlcd3ba<wi720/wi720> ZDB-PUB-170922-5; (increased height) tlcd3ba<wi720/wi720> ZDB-PUB-170922-5; (increased width) tlcd3ba<wi720/wi720> ZDB-PUB-170922-5; 1 more
- tmem67: (decreased size) WT + MO1-tmem67 ZDB-PUB-111130-10; (malformed) WT + MO1-tmem67 ZDB-PUB-111130-10

Identifier: ZFA:0000107
Synonyms: eyes
Parent terms: is a anatomical entity; is a cavitated compound organ; part of head; part of visual system
Child terms with annotated genes: pupil (20); corneal primordium (1); optic furrow (12); sclera (3); anterior segment eye (592); posterior segment eye (808)
